neuroblast migration
Macaca mulatta, Gene Ontology annotations

The orderly movement of a neuroblast from one site to another, often during the development of a multicellular organism or multicellular structure. A neuroblast is any cell that will divide and give rise to a neuron.

Identifier: GO:0097402
Parent terms: is a cell migration
Aspect: biological process
Evidence codes: IEA electronic annotation

Genes annotated directly (1):
- SIX3 (SIX homeobox 3): involved in, IEA
